Colon_Allen08_124genes
Homo sapiens, GeneSigDB

Supplementary Table 4: List showing those genes that are acutely induced following SN38 treatment over time in the parental cells and also basally deregulated in the SN38-resistant setting. Genes have been normalised and filtered as stated in the materials and methods.  All data are displayed as log2

Tissue: Colon
Study organism: Human
Platform: affy_U133Plus2
Source paper: PMID 18927307, tableS41

Genes (85):
- DCTN2 (dynactin subunit 2)
- RP11-113K21.5
- FTO (FTO alpha-ketoglutarate dependent dioxygenase)
- PPP3CA (protein phosphatase 3 catalytic subunit alpha)
- KHDRBS1 (KH RNA binding domain containing, signal transduction associated 1)
- SCAF4 (SR-related CTD associated factor 4)
- NUP153 (nucleoporin 153)
- YAF2 (YY1 associated factor 2)
- SMURF1 (SMAD specific E3 ubiquitin protein ligase 1)
- SP1 (Sp1 transcription factor)
- CDON (cell adhesion associated, oncogene regulated)
- FARSB (phenylalanyl-tRNA synthetase subunit beta)
- THEM4 (thioesterase superfamily member 4)
- GLRX3 (glutaredoxin 3)
- NSF (N-ethylmaleimide sensitive factor, vesicle fusing ATPase)
- RAD51B (RAD51 paralog B)
- UBE2E3 (ubiquitin conjugating enzyme E2 E3)
- TMEM131L (transmembrane 131 like)
- TMEM123 (transmembrane protein 123)
- TPMT (thiopurine S-methyltransferase)
- TGFBI (transforming growth factor beta induced)
- PTPRG (protein tyrosine phosphatase receptor type G)
- VTI1A (vesicle transport through interaction with t-SNAREs 1A)
- MTHFD1L (methylenetetrahydrofolate dehydrogenase (NADP+ dependent) 1 like)
- FAM219A (family with sequence similarity 219 member A)
- AC091271.2
- MIR17HG (miR-17-92a-1 cluster host gene)
- IMMP2L (inner mitochondrial membrane peptidase subunit 2)
- SLC30A1 (solute carrier family 30 member 1)
- SCD5 (stearoyl-CoA desaturase 5)
- ENO1 (enolase 1)
- TCF7L2 (transcription factor 7 like 2)
- NCOR1 (nuclear receptor corepressor 1)
- CUL4A (cullin 4A)
- MCCC2 (methylcrotonyl-CoA carboxylase subunit 2)
- CEP295 (centrosomal protein 295)
- PAN3 (poly(A) specific ribonuclease subunit PAN3)
- MBP (myelin basic protein)
- TFCP2 (transcription factor CP2)
- ARF1 (ARF GTPase 1)
- ARID2 (AT-rich interaction domain 2)
- DLG1 (discs large MAGUK scaffold protein 1)
- PAM (peptidylglycine alpha-amidating monooxygenase)
- SMAD3 (SMAD family member 3)
- STK4 (serine/threonine kinase 4)
- XRCC5 (X-ray repair cross complementing 5)
- GART (phosphoribosylglycinamide formyltransferase, phosphoribosylglycinamide synthetase, phosphoribosylaminoimidazole synthetase)
- SNRPA1 (small nuclear ribonucleoprotein polypeptide A')
- MBNL1 (muscleblind like splicing regulator 1)
- RP11-258A12.3
- PAX7 (paired box 7)
- CCNG2 (cyclin G2)
- KRIT1 (KRIT1 ankyrin repeat containing)
- MYH10 (myosin heavy chain 10)
- BCR (BCR activator of RhoGEF and GTPase)
- RP11-322M19.1
- PLAT (plasminogen activator, tissue type)
- IFITM1 (interferon induced transmembrane protein 1)
- ZDHHC21 (zDHHC palmitoyltransferase 21)
- CTBP2 (C-terminal binding protein 2)
- FTX (FTX transcript, XIST regulator)
- REPS1 (RALBP1 associated Eps domain containing 1)
- MALAT1 (metastasis associated lung adenocarcinoma transcript 1)
- CXCL12 (C-X-C motif chemokine ligand 12)
- EXOC4 (exocyst complex component 4)
- SETD5 (SET domain containing 5)
- POGZ (pogo transposable element derived with ZNF domain)
- FUS (FUS DNA/RNA binding protein)
- AC139495.1
- UBE2J2 (ubiquitin conjugating enzyme E2 J2)
- TRIB1 (tribbles pseudokinase 1)
- PAX5 (paired box 5)
- MDN1 (midasin AAA ATPase 1)
- RP11-368J21.2
- DDHD1 (DDHD domain containing 1)
- ANKRD28 (ankyrin repeat domain 28)
- CREBBP (CREB binding lysine acetyltransferase)
- ARSB (arylsulfatase B)
- IGHG1 (immunoglobulin heavy constant gamma 1 (G1m marker))
- GK (glycerol kinase)
- WASHC4 (WASH complex subunit 4)
- CDH4 (cadherin 4)
- CEP290 (centrosomal protein 290)
- DLC1 (DLC1 Rho GTPase activating protein)
- DENND1B (DENN domain containing 1B)
